PI3K p110 beta messenger RNA (PIK3CB mRNA)
Therapeutic Target Database, literature-reported target

Gene: PIK3CB
Synonyms: p110beta (mRNA); PtdIns3kinase subunit p110beta (mRNA); PtdIns3kinase subunit beta (mRNA); PtdIns-3-kinase subunit p110-beta (mRNA); PtdIns-3-kinase subunit beta (mRNA); Phosphatidylinositol 4,5bisphosphate 3kinase catalytic subunitbeta isoform (mRNA); Phosphatidylinositol 4,5bisphosphate 3kinase 110 kDa catalyticsubunit beta (mRNA); Phosphatidylinositol 4,5-bisphosphate 3-kinase catalytic subunit beta isoform (mRNA); Phosphatidylinositol 4,5-bisphosphate 3-kinase 110 kDa catalytic subunit beta (mRNA); PIK3C1 (mRNA); PI3kinase subunit beta (mRNA); PI3Kbeta (mRNA); PI3K-beta (mRNA); PI3-kinase subunit beta (mRNA)
Class: mRNA target
EC number: EC 2.7.1.153
Function: Phosphoinositide-3-kinase (PI3K) that phosphorylates PtdIns (Phosphatidylinositol), PtdIns4P (Phosphatidylinositol 4-phosphate) and PtdIns(4,5)P2 (Phosphatidylinositol 4,5-bisphosphate) to generate phosphatidylinositol 3,4,5-trisphosphate (PIP3). PIP3 plays a key role by recruiting PH domain-containing proteins to the membrane, including AKT1 and PDPK1, activating signaling cascades involved in cell growth, survival, proliferation, motility and morphology. Involved in the activation of AKT1 upon stimulation by G-protein coupled receptors (GPCRs) ligands such as CXCL12, sphingosine 1-phosphate, and lysophosphatidic acid. May also act downstream receptor tyrosine kinases. Required in different signaling pathways for stable platelet adhesion and aggregation. Plays a role in platelet activation signaling triggered by GPCRs, alpha-IIb/beta-3 integrins (ITGA2B/ ITGB3) and ITAM (immunoreceptor tyrosine-based activation motif)-bearing receptors such as GP6. Regulates the strength of adhesion of ITGA2B/ ITGB3 activated receptors necessary for the cellular transmission of contractile forces. Required for platelet aggregation induced by F2 (thrombin) and thromboxane A2 (TXA2). Has a role in cell survival. May have a role in cell migration. Involved in the early stage of autophagosome formation. Modulates the intracellular level of PtdIns3P (Phosphatidylinositol 3-phosphate) and activates PIK3C3 kinase activity. May act as a scaffold, independently of its lipid kinase activity to positively regulate autophagy. May have a role in insulin signaling as scaffolding protein in which the lipid kinase activity is not required. May have a kinase-independent function in regulating cell proliferation and in clathrin-mediated endocytosis. Mediator of oncogenic signal in cell lines lacking PTEN. The lipid kinase activity is necessary for its role in oncogenic transformation. Required for the growth of ERBB2 and RAS driven tumors.

Drugs by highest clinical status
Investigative: ISIS 32014; ISIS 32024; ISIS 32035; ISIS 32000; ISIS 32021; ISIS 32003; ISIS 32028; ISIS 32039; ISIS 32005; ISIS 32008; ISIS 32006; ISIS 31982; ISIS 31963; ISIS 32020; ISIS 32004; ISIS 32002; ISIS 32015; ISIS 32010; ISIS 31996; 3-(4-morpholinothieno[3,2-d]pyrimidin-2-yl)phenol (inhibitor); LY-292223 (inhibitor); Ethyl 1-[(1H-benzimidazol-2(3H)one-5-yl)sulfonyl]-1H-pyrrole-2-carboxylate (inhibitor)
